Disease: LEOPARD syndrome 2
Species: Homo sapiens
Database: GenCC gene-disease validity submissions
Identifier: MONDO:0012691

Genes (1):
- RAF1 (Raf-1 proto-oncogene, serine/threonine kinase): strong (autosomal dominant, Genomics England PanelApp) PMID:17603482 PMID:17603483; strong (autosomal dominant, Labcorp Genetics (formerly Invitae)) PMID:17603482 PMID:24777450; strong (autosomal dominant, PanelApp Australia) PMID:17603482 PMID:17603483
